Organism: Homo sapiens
Source: Enrichr library Enrichr Submissions TF-Gene Coocurrence
Set type: genes that most often occur with a transcription factor in gene lists submitted by users
Resource: http://amp.pharm.mssm.edu/Enrichr

Genes (299):
ACLY, ACTB, ACTG1, ACTN4, ADAR, ADNP, AGO2, AHNAK, AKAP13, ANK3, ARHGEF2, ARID1A, ARID5B, ATF3, ATXN2, ATXN2L, AURKB, BAZ2A, BBC3, BCL6, BCL9L, BCLAF1, BHLHE40, BPTF, BRD2,
BTG1, BTG2, CCND1, CCND2, CCNL1, CD44, CDKN1A, CELSR1, CHD3, CHD6, CHD7, CHD9, CHEK2, CIC, CIRBP, CITED2, CLK3, CLSTN1, CLTC, COLEC11, CPEB2, CPEB4, CTDSP2, CYRIB, CYTH1,
DDIT4, DDOST, DDR2, DDX17, DDX5, DHRS3, DHX8, DNMT3A, DNPEP, DOT1L, DPYSL2, DST, DUSP1, DUSP6, DVL2, DYNC1H1, EDC4, EEIG1, EFNA2, EGR1, EHD1, EP300, EPHA2, EPRS1, ETS2,
ETV6, EZH1, FANCA, FASN, FBF1, FBXL20, FEM1C, FLNA, FLNB, FNBP4, FNDC3B, FOS, FOSL2, FOXP1, FUS, GCN1, GDF15, GLUL, GNAS, GPI, GSE1, GTPBP4, H1-2, H2AX, H3-3B,
HDAC5, HELZ, HHAT, HMGA1, HNRNPA3, HNRNPF, HNRNPH1, HNRNPU, HNRNPUL1, HOOK1, HOOK2, HSP90AA1, HSP90AB1, HSPA8, HSPB1, ID1, ID2, ID3, IGF1R, ILF3, INF2, INTS1, IRF2BP2, IRS2, ITM2C,
ITPKB, JARID2, JUN, JUNB, JUND, KAT6B, KDM6B, KHSRP, KLF6, KMT2A, KMT2B, KPNA2, LAMC1, LASP1, LCOR, LDLR, LMNA, LPP, LRIG1, LRRFIP1, LUC7L3, MAP3K1, MAP4K4, MAPK8IP3, MARCKSL1,
MARK2, MBNL1, MCL1, MDM2, MEF2D, MFGE8, MIDN, MLF2, MLLT6, MNT, MOV10, MRPS12, MRPS7, MRTFA, MSH6, MSI2, MTSS1, MYC, MYH9, MYO18A, NAV2, NCOA3, NCOR2, NDRG1, NEAT1,
NEDD4L, NFAT5, NFIB, NFIC, NLRP6, NOTCH1, NPPC, NR3C1, NUFIP2, NUMA1, PATZ1, PCBP2, PDPK1, PER1, PER2, PHF12, PIGU, PIK3C2B, PIK3R1, PITRM1, PKM, PKN1, PLEC, PLXNB2, PNISR,
POGZ, POLR1B, POLR1G, POLR2A, PPRC1, PRG2, PRKCSH, PRNP, PRRC2A, PRRC2B, PTBP1, PTEN, PTMA, PTP4A3, PXDN, RAI1, RAPGEF1, RARA, RBM14, RBM15, RBM39, RCC2, RERE, RHOB, RNF44,
RPRD2, RREB1, RRM2, RTN4, RUNX1, SCRIB, SERBP1, SETD1A, SF1, SFPQ, SGK1, SGSM2, SH3PXD2A, SLC2A1, SLC38A2, SLC3A2, SLC7A5, SLC9A1, SMAD3, SMARCA4, SOCS3, SOX4, SP1, SPEN, SQSTM1,
SRCAP, SREBF1, SRRM1, SRRM2, SRRT, SRSF1, SRSF2, STAT1, STAT3, SULF2, TAGLN2, TBL1XR1, TCF3, TCOF1, TFRC, TIAM1, TLE3, TLE4, TNRC18, TNRC6B, TNRC6C, TOP2A, TPM1, TRAF3, TRIB1,
TRIM8, TUBB, TXNIP, UBC, UBE2O, UBTF, ULK1, VEGFA, VIM, VPS37B, WEE1, WNK1, WSB1, YWHAZ, ZBTB20, ZBTB7A, ZC3H4, ZEB2, ZFHX3, ZFP36, ZFP36L1, ZFP36L2, ZMIZ1, ZMYND8

Set: UNK
